# ectodermal dysplasia WNT10A related

Organism: Homo sapiens
Source: GenCC gene-disease validity submissions

Genes (1):
- WNT10A (Wnt family member 10A): definitive (semidominant, ClinGen) PMID:19559398 PMID:20979233; definitive (semidominant, Illumina) PMID:19559398 PMID:20979233; strong (autosomal recessive, PanelApp Australia) PMID:19559398 PMID:30426266; strong (autosomal dominant, PanelApp Australia) PMID:19559398 PMID:30426266; 1 more

Identifier: MONDO:0100358
